Organism: Homo sapiens
Source: ChEA3, Enrichr query co-occurrence library
Content: the 300 genes that most often appear with the factor in gene lists submitted for enrichment analysis

Co-occurring genes (298):
BHLHE40, FOS, NCOA3, CDKN1A, JUNB, JUN, EGR1, PXDN, NCOR2, MYC, HOOK2, SMAD3, HHAT, RXRA, BCL3, RUNX1, FOSL2, DDIT4, VEGFA, CEBPB, BCL6, LMNA, DUSP12, NR4A1, GADD45B,
DUSP6, ZFP36L1, CCND1, KLF4, ATF3, SMAD7, SGK1, ZFP36, KLF6, PLEC, SOCS3, PKN1, AHNAK, BTG2, GATD3, NOTCH1, TRAF3, THBS1, JUND, IRS2, CELSR1, KDM6B, RHOB, PTP4A3, ID3,
TRIB1, PLPPR3, GSE1, STAT3, SLC2A1, PDPK1, ITM2C, AURKB, IRF1, ZMIZ1, MYH9, DUSP5, CTDSP2, FOXO3, NFKBIA, ID2, RARG, CXXC5, LONP1, LRIG1, IER3, MIDN, SRC, ZFP36L2, TLE3,
TGIF1, CD44, PFKFB3, KLF10, ANXA2, ETS1, ETS2, TCF7L2, EGR2, IGF1R, SLC7A5, EPHA2, TINAGL1, NFIC, NR3C1, ESR1, NR4A2, TXNIP, MRTFA, HIF1A, LFNG, VIM, NFKB1, DLEC1, ARID5B,
NDRG1, THRA, MAFF, TGFB1, IER2, BCL2L1, PGAP3, CXCR4, ID1, STAT1, MCL1, CCND2, PIK3R1, PRNP, ACTB, PHLDA1, CSRNP1, NR2F2, JUP, HMOX1, HSPB1, DDR2, HMGA1, HOOK1, SULF2,
TCF7L1, PLAUR, TNFAIP3, ACTN1, MEF2D, SREBF1, GSN, CITED2, GDF15, TNFRSF1A, CDK6, GADD45G, VDR, KLF9, SDC4, ZFHX3, LDLR, FOXP1, CREBBP, FANCA, IGFBP4, FN1, SLC16A3, NR1D1, KLF13,
PRDM1, TSC22D3, XBP1P1, LASP1, NFIX, EPAS1, NEDD9, EGR3, EFNA2, TGFBR2, FYN, C1D, AKT1, NFE2L2, COL1A1, TIMP2, EGFR, CEBPD, PPP1R15A, CEBPA, PPARD, PLXNB2, DUSP4, FLNB, GADD45A,
STAT6, DPYSL2, ZYX, PPARG, TRIM8, NFKB2, CCND3, FOSB, SMIM29, ICAM1, BTG1, SQSTM1, TGFBI, TAGLN2, NFIL3, PRKCSH, FGFR1, PMEPA1, PRKCD, TGM2, NFIA, SERPINE1, CCN1, KLF2, FASN,
SOX4, EHD1, DDR1, NAB2, RREB1, JARID2, RALGDS, TNRC18, NAV2, TSC22D1, ABR, GATA3, UBC, BCL2, POLR1G, LGALS3, CD9, BAIAP2, NFATC1, ARID3A, ERRFI1, TNS1, PDGFB, CIC, GNAS,
MXI1, RGS2, CUX1, ZMYND8, FSCN1, NIBAN2, PIK3CD, IRF2BP2, MKNK2, ARHGEF2, HBEGF, SOX9, ECE1, COTL1, MXD1, LRRFIP1, IRF2BPL, PTPRF, ADGRG1, SLC6A6, BCL9L, PLK2, TNK2, PDE4B, TPM1,
MYB, SPRED2, SERPINB8, PREX1, ATXN1, HSP90AA1, SIK1, IER5, FOXO1, ARID1A, IRS1, DNMT3A, CBFA2T3, PKM, SMAD6, NR5A1, LPAR1, PML, AHR, DNPEP, DHRS3, NRP1, PTGS2, NPPC, ABCA1,
RORA, GRN, RNASE12, ETV5, MAFB, SLC2A3, CDKN1B, PRKCA, EFNA1, LEF1, ZBTB7B, SBNO2, BMF, ADM, MNT, ANXA1, ZBTB7A, SOCS2, FTH1, ARRB1, PMAIP1, TOB1, FHL2

Transcription factor: RARA (retinoic acid receptor alpha)
